Organism: Homo sapiens
Source: Harmonizome
curated annotations of genes with molecular functions

ANKRD2 (rna polymerase ii sequence-specific dna binding transcription factor binding; Interacting selectively and non-covalently with a sequence-specific DNA binding RNA polymerase II transcription factor, any of the factors that interact selectively and non-covalently with a specific DNA sequence in order to modulate transcription. (Gene Ontology, GO_0061629))
MGAT3 (beta-1,4-mannosylglycoprotein 4-beta-n-acetylglucosaminyltransferase activity; Catalysis of the reaction: UDP-N-acetyl-D-glucosamine + beta-D-mannosyl-R = UDP + 4-(N-acetyl-beta-D-glucosaminyl)-beta-D-mannosyl-R. (Gene Ontology, GO_0003830))
CFTR (atp-binding and phosphorylation-dependent chloride channel activity; Catalysis of the transmembrane transfer of a chloride ion by a channel that opens when ATP has been bound by the channel complex or one of its constituent parts. (Gene Ontology, GO_0005224))
KIR3DL1, LILRB1 (hla-b specific inhibitory mhc class i receptor activity; Combining with a MHC class I molecule of the HLA-B subclass to mediate signaling that inhibits activation of a lymphocyte. (Gene Ontology, GO_0030109))
DACT1, DACT2, DACT3, PLEKHA7, PTPRJ, PTPRT (delta-catenin binding; Interacting selectively and non-covalently with the delta subunit of the catenin complex. (Gene Ontology, GO_0070097))
SMUG1 (single-strand selective uracil dna n-glycosylase activity; Catalysis of the cleavage of the N-C1' glycosidic bond between the damaged DNA base and the deoxyribose sugar, releasing a free base and leaving an apyrimidinic (AP) site. Enzymes with this activity recognize and remove uracil bases present in single-stranded DNA. (Gene Ontology, GO_0017065))
WNT5A (receptor tyrosine kinase-like orphan receptor binding; Interacting selectively and non-covalently with the receptor tyrosine kinase-like orphan receptor (Ror). (Gene Ontology, GO_0005115))
QRFP (orexigenic neuropeptide qrfp receptor binding; Interacting selectively and non-covalently with an orexigenic neuropeptide QRFP receptor. (Gene Ontology, GO_0031854))
CP, FTH1, FTMT, FXN, HEPH, HEPHL1 (oxidoreductase activity, oxidizing metal ions, oxygen as acceptor; Catalysis of an oxidation-reduction in which the oxidation state of metal ion is altered and oxygen acts as an electron acceptor. (Gene Ontology, GO_0016724))
BCKDK ([3-methyl-2-oxobutanoate dehydrogenase (acetyl-transferring)] kinase activity; Catalysis of the reaction: ATP + 3-methyl-2-oxobutanoate dehydrogenase (acetyl-transferring) = ADP + 3-methyl-2-oxobutanoate dehydrogenase (acetyl-transferring) phosphate. (Gene Ontology, GO_0047323))
CDH17, SLC15A1 (proton-dependent oligopeptide secondary active transmembrane transporter activity; Catalysis of the transfer of a oligopeptide from one side of a membrane to the other, up its concentration gradient. The transporter binds the solute and undergoes a series of conformational changes. Transport works equally well in either direction and is driven by proton movement. (Gene Ontology, GO_0005427))
GJA5 (gap junction channel activity involved in av node cell-bundle of his cell electrical coupling; A wide pore channel activity that enables a direct cytoplasmic connection from an AV node cell to a bundle of His cell. The gap junction passes electrical signals between the cells contributing to cardiac conduction. (Gene Ontology, GO_0086077))
CRY1, CRY2 (dna (6-4) photolyase activity; Catalysis of the reaction: pyrimidine-pyrimidone (6-4) photoproduct (in DNA) = 2 pyrimidine residues (in DNA). Catalyzes the reactivation of ultraviolet-irradiated DNA. (Gene Ontology, GO_0003914))
GRHL2, HSF1, HSF2, NKX2-1, SMYD3, ZNF350 (intronic transcription regulatory region dna binding; Interacting selectively and non-covalently with an intronic DNA region that regulates the transcription of the transcript it is contained within. (Gene Ontology, GO_0044213))
ASIP, MRAP, MRAP2, POMC (type 4 melanocortin receptor binding; Interacting selectively and non-covalently with a type 4 melanocortin receptor. (Gene Ontology, GO_0031782))
TAF1B (rna polymerase i core element sequence-specific dna binding transcription factor activity; Interacting selectively and non-covalently with CORE element, a regulatory region composed of the transcription start site and binding sites for transcription factors of the RNA polymerase I transcription machinery in order to modulate transcription by RNA polymerase I. (Gene Ontology, GO_0001169))
GOT1, GOT2, TAT (l-phenylalanine:2-oxoglutarate aminotransferase activity; Catalysis of the reaction: L-phenylalanine + 2-oxoglutarate = phenylpyruvate + L-glutamate. (Gene Ontology, GO_0080130))
MRAP, MRAP2 (type 5 melanocortin receptor binding; Interacting selectively and non-covalently with a type 5 melanocortin receptor. (Gene Ontology, GO_0031783))
PHACTR4, PPP1R15A (protein phosphatase type 1 activator activity; Increases the activity of the enzyme protein phosphatase type 1. (Gene Ontology, GO_0071862))
DBH, MOXD1, NLRP11, PAM (oxidoreductase activity, acting on paired donors, with incorporation or reduction of molecular oxygen, reduced ascorbate as one donor, and incorporation of one atom of oxygen; Catalysis of an oxidation-reduction (redox) reaction in which hydrogen or electrons are transferred from reduced ascorbate and one other donor, and one atom of oxygen is incorporated into one donor. (Gene Ontology, GO_0016715))
CRH, UCN, UCN2, UCN3 (corticotropin-releasing hormone receptor 2 binding; Interacting selectively and non-covalently with the corticotropin-releasing hormone receptor type 2 (CRHR2). The CRHR2 has several splice variants that are located in sub-cortical areas of the brain and in the periphery. (Gene Ontology, GO_0051431))
TOP1, TOP1MT, TOP2A, TOP2B (dna topoisomerase type ii (atp-hydrolyzing) activity; Catalysis of a DNA topological transformation by transiently cleaving a pair of complementary DNA strands to form a gate through which a second double-stranded DNA segment is passed, after which the severed strands in the first DNA segment are rejoined; product release is coupled to ATP binding and hydrolysis; changes the linking number in multiples of 2. (Gene Ontology, GO_0003918))
ST6GALNAC1, ST6GALNAC5, ST6GALNAC6 (alpha-n-acetylgalactosaminide alpha-2,6-sialyltransferase activity; Catalysis of the reaction: CMP-N-acetylneuraminate + glycano-(1->3)-(N-acetyl-alpha-D-galactosaminyl)-glycoprotein = CMP + glycano-[(2->6)-alpha-N-acetylneuraminyl]-(N-acetyl-D-galactosaminyl)-glycoprotein. (Gene Ontology, GO_0001665))
SLC35A3, SLC35B4 (udp-n-acetylglucosamine transmembrane transporter activity; Catalysis of the transfer of a UDP-N-acetylglucosamine from one side of the membrane to the other. N-acetylglucosamine is a substance composed of N-acetylglucosamine, a common structural unit of oligosaccharides, in glycosidic linkage with uridine diphosphate. (Gene Ontology, GO_0005462))
FGFR1, FGFR2, FGFR3, FGFR4, FGFRL1 (fibroblast growth factor-activated receptor activity; Combining with a fibroblast growth factor and transmitting the signal across the plasma membrane to initiate a change in cell activity. (Gene Ontology, GO_0005007))
GLDC (oxidoreductase activity, acting on the ch-nh2 group of donors, disulfide as acceptor; Catalysis of an oxidation-reduction (redox) reaction in which a CH-NH2 group acts as a hydrogen or electron donor and reduces a disulfide group. (Gene Ontology, GO_0016642))
HELB, IGHMBP2, PIF1, RUVBL2 (atp-dependent 5'-3' dna helicase activity; Catalysis of the reaction: ATP + H2O = ADP + phosphate; drives the unwinding of the DNA helix in the direction 5' to 3'. (Gene Ontology, GO_0043141))
HPGD, PTGER1, PTGER2, PTGER3, PTGER4 (prostaglandin e receptor activity; Combining with prostaglandin E (PGE(2)) to initiate a change in cell activity. (Gene Ontology, GO_0004957))
SCN1B, SCN2B, SCN3B, SCN4B, SCN5A (voltage-gated sodium channel activity involved in cardiac muscle cell action potential; Catalysis of the transmembrane transfer of a sodium ion by a voltage-gated channel through the plasma membrane of a cardiac muscle cell contributing to the depolarization phase of an action potential. A voltage-gated channel is a channel whose open state is dependent on the voltage across the membrane in which it is embedded. (Gene Ontology, GO_0086006))
DRD1, DRD5, HRH2 (dopamine neurotransmitter receptor activity, coupled via gs; Combining with the neurotransmitter dopamine and activating adenylate cyclase via coupling to Gs to initiate a change in cell activity. (Gene Ontology, GO_0001588))

Collection: GO Molecular Function Annotations
